ZNF398 (zinc finger protein 398)
Homo sapiens, ChEA3 tissue library, lymphatic

Content: genes co-expressed with the factor in samples of this tissue

Co-expressed genes (300):
BRAF, GATAD2B, DNAJC19P5, KAT6A, AKAP11, CTD-2010I16.1, RP11-162G10.1, USP24, TRAJ35, ZNF507, AGO1, ZHX2, FBXL20, SP1, TRAV38-2DV8, AC074338.4, RBM27, NPM1P26, TPM3P7, VN1R83P, TRAJ32, RP11-392O18.2, RP11-677N16.1, MED13, RP11-635N19.2,
RP11-113K21.1, RALGAPB, B4GALT1, KCNRG, RP11-349G13.1, KMT2A, TRBV24-1, HLA-U, RP1-128O3.5, RPS16P5, SETD2, NUP153, ATXN7L1, RP11-17P16.2, BTBD18, PHACTR2P1, MTCO3P23, OR7A5, ANGPTL7, REL, SPATA32, AL590762.10, AMD1P3, CNOT1, YBX1P8,
RNMT, DSC1, PRDM2, ZNF17, FCF1P7, KCNJ9, TRBV18, PUS10, PLAGL2, ZNF587B, IGHJ3, RP11-288K12.1, ASH1L, C4orf17, PRRC2C, RPS27P16, ZDHHC2, RAD51AP1P1, BAZ1A, MRPL53P1, ZNF775, TET2, IGKV3D-7, IGBP1P1, SMCR8,
RP11-820K3.4, PDZD9, ZFYVE26, AC007919.19, NEFM, AP1B1P1, RP11-330M2.3, IGKV7-3, RP11-14I17.1, RP11-382D8.3, MTND5P25, TYW5, CTD-2501B8.1, RP11-317B17.4, DCLK3, TRAV8-1, RPL23AP55, TRBV7-5, USP34, REDIC1, RP11-231N9.1, RPL7P17, RPL13P4, TRAJ46, RP3-366N23.4,
COX6CP17, KMT2C, PLET1, COX6B1P5, RP11-299J3.6, IL1RN, RPL21P136, SNRPCP4, RP4-800M22.2, RFX7, CTD-2083E4.5, FBXO28, NDUFB4P3, AL022345.7, RP11-1060J15.3, POLHP1, ALX4, UBN2, RPL35P3, AC073476.1, RP11-568G11.5, RP11-330L19.2, BOLA2P2, HIVEP1, CLLU1,
DPRXP4, IGHV6-1, PHF3, AC069542.1, RP11-332O19.2, RP11-269G24.7, RP11-173A6.2, ZBTB43, NUP98, KDM3B, RP11-55K22.2, SEC24B, MTCO3P44, RPS15AP16, SETD5, RP3-425P12.4, ZMYND19P1, RP11-769N21.2, KRT8P23, KANSL1, FMO8P, RALGAPA1, B3GNT4, AC008759.1, RPL12P21,
H2AZP4, ATP5PBP1, CDCA4P1, RPL35AP23, RP11-365D9.1, RP11-405L18.4, RP11-101B14.4, RP11-665C16.1, AGFG1, PRDX3P1, RP11-568K15.2, RP11-611O2.2, RSBN1, SESN3, ZPLD1, CTB-179I1.2, FGFBP3, CTC-412M14.5, AC140076.1, MARK2P9, OR7E7P, SART3, TRAJ21, SLC10A2, IGKV1-6,
RP11-326A13.3, KLHL24, LY9, ZCCHC2, CLEC4GP1, PRDM7, SMR3B, TRAV12-1, IGKV3-20, EREG, BNIP5, HNRNPA1P35, FNDC7, MTND2P19, ANKRD31, CCNT1, ZNF264, RP11-797H7.1, BACH2, ELK4, PDK1, ATXN7, ZNF506, CTD-2613O8.1, PCDHGB9P,
TRAJ29, LGALS14, TAS2R18P, FABP2, BRD10, MTRNR2L11, ERC1, PDLIM1P4, ZBTB33, TRPV3, KPNA1, IGHV5-78, GS1-259H13.7, VN1R65P, NIPBL, AC125238.2, DDX11L8, ARB2BP, LRRC72, PHC3, ZNF747, RP11-136I13.2, RP11-1174L13.2, RP11-101B14.1, ICE1,
PTBP3, DRC3, OR4D10, OR11A1, RP11-330C7.4, CR1L, ACBD5, OTUD4, OLA1P3, SIN3A, OR2D3, ATP5MFP6, NFAT5, CHD2, RPL5P30, RPL13P6, RPL23AP23, ZNF8, ALMS1, RP11-289A15.1, ANKLE1, ZNF233, RP1-261D10.1, C12orf42, TACR1,
MTCO1P4, CROCCP5, TRAJ2, BCLAF1P1, RP11-662B19.1, COQ10BP2, EP300, RP11-479I16.2, AC011933.2, ZBTB34, TRAV39, RNF38, GOLGA2P4, IGHV1OR16-3, RSL24D1P11, SPEN, RP11-430L17.1, RP11-506B6.7, CXCL5, DICER1, PROX2, IGKV3OR2-268, N4BP1, HSD3BP4, NT5C1B-RDH14,
CTD-2218G20.1, CRNKL1, CD300E, RP11-541E12.1, NT5CP1, OVCH1, NECTIN4-AS1, ITCH, CDYL, CD44, DDX6, CDK12, RPS6KB1, ZNF433, ZNF623, RP11-455G16.1, RP11-597M17.3, BAZ1B, WAPL, TAB2, TUBB3P1, TCP11L2, ZNF43, BCAS3, AC016549.1
